# cellular response to trichostatin A

Organism: Rattus norvegicus
Source: Gene Ontology annotations
Aspect: biological process
Evidence codes: IDA direct assay; IEP expression pattern; ISO sequence orthology; ISS sequence or structural similarity

Any process that results in a change in state or activity of a cell (in terms of movement, secretion, enzyme production, gene expression, etc.) as a result of a trichostatin A stimulus.

Genes annotated directly (8):
- Actr2 (actin related protein 2): involved in, IEP PMID:12445420
- Actr3 (actin related protein 3): involved in, IEP PMID:12445420
- Ep300 (EP300 lysine acetyltransferase): involved in, IEP PMID:20094059
- Ezh2 (enhancer of zeste 2 polycomb repressive complex 2 subunit): acts upstream of or within, ISO
- Hdac2 (histone deacetylase 2): acts upstream of or within, ISO
- Hdac8 (histone deacetylase 8): involved in, IDA PMID:26391271
- Mef2c (myocyte enhancer factor 2C): involved in, ISS; ISO
- Mir208b (microRNA 208b): acts upstream of or within, ISO

Identifier: GO:0035984
Parent terms: is a response to trichostatin A; is a cellular response to antibiotic; is a cellular response to nitrogen compound; is a cellular response to oxygen-containing compound
